Organism: Homo sapiens
Source: Enrichr library Rummagene signatures
Set type: gene sets mined from supplementary tables of open-access papers
Resource: https://rummagene.com/

Labelled down (15):
MARS2 SEPHS1 SCLY PSTK CTH MTR SEPSECS TXNRD2 TXNRD1 INMT KYAT3 KYAT1 PAPSS2 SEPHS2 PAPSS1

Set: PMC4496176-oncotarget-06-8687-s002.xls-breast down-regulated-Unnamed 25
Study: PMC4496176
